GO term: intracellular cobalt ion homeostasis
Species: Candida albicans SC5314
Database: Gene Ontology annotations
Description: A homeostatic process involved in the maintenance of a steady state level of cobalt (Co2+) ions within a cell.
Identifier: GO:0006877
Synonyms: cellular cobalt ion homeostasis
Parent terms: is a intracellular monoatomic cation homeostasis; is a inorganic ion homeostasis
Aspect: biological process
Evidence codes: IEA electronic annotation

Genes annotated directly (1):
- ZRC1: acts upstream of or within, IEA
